# extracellular ligand-gated monoatomic ion channel activity

Organism: Rattus norvegicus
Source: Gene Ontology annotations
Aspect: molecular function
Evidence codes: IDA direct assay; IEA electronic annotation; ISO sequence orthology

Enables the transmembrane transfer of an ion by a channel that opens when a specific extracellular ligand has been bound by the channel complex or one of its constituent parts.

Genes annotated directly (2):
- Trpv1 (transient receptor potential cation channel, subfamily V, member 1): enables, IDA PMID:11226139; ISO
- Gria2 (glutamate ionotropic receptor AMPA type subunit 2): enables, IDA (has input sodium(1+); has output sodium(1+)) PMID:1653450

Genes annotated directly: enables, IEA (42):
Chrna1, Chrna10, Chrna2, Chrna3, Chrna4, Chrna5, Chrna6, Chrna7, Chrna9, Chrnb1, Chrnb2, Chrnb3, Chrnb4, Chrnd, Chrne, Chrng, Gabra1, Gabra2, Gabra3, Gabra4, Gabra5, Gabra6, Gabrb1, Gabrb2, Gabrb3,
Gabrd, Gabre, Gabrg1, Gabrg2, Gabrg3, Gabrp, Gabrq, Gabrr1, Gabrr2, Gabrr3, Glra1, Glra2, Glra3, Glra4, Glrb, Htr3a, Htr3b

Further genes annotated to more specific terms (26):
- Gria1 (glutamate ionotropic receptor AMPA type subunit 1)
- Gria3 (glutamate ionotropic receptor AMPA type subunit 3)
- Gria4 (glutamate ionotropic receptor AMPA type subunit 4)
- Grid1 (glutamate ionotropic receptor delta type subunit 1)
- Grid2 (glutamate ionotropic receptor delta type subunit 2)
- Grik1 (glutamate ionotropic receptor kainate type subunit 1)
- Grik2 (glutamate ionotropic receptor kainate type subunit 2)
- Grik3 (glutamate ionotropic receptor kainate type subunit 3)
- Grik4 (glutamate ionotropic receptor kainate type subunit 4)
- Grik5 (glutamate ionotropic receptor kainate type subunit 5)
- Grin1 (glutamate ionotropic receptor NMDA type subunit 1)
- Grin2a (glutamate ionotropic receptor NMDA type subunit 2A)
- Grin2b (glutamate ionotropic receptor NMDA type subunit 2B)
- Grin2c (glutamate ionotropic receptor NMDA type subunit 2C)
- Grin2d (glutamate ionotropic receptor NMDA type subunit 2D)
- Grin3a (glutamate ionotropic receptor NMDA type subunit 3A)
- Grin3b (glutamate ionotropic receptor NMDA type subunit 3B)
- P2rx1 (purinergic receptor P2X 1)
- P2rx2 (purinergic receptor P2X 2)
- P2rx3 (purinergic receptor P2X 3)
- P2rx4 (purinergic receptor P2X 4)
- P2rx5 (purinergic receptor P2X 5)
- P2rx6 (purinergic receptor P2X 6)
- P2rx7 (purinergic receptor P2X 7)
- Slc17a7 (solute carrier family 17 member 7)
- Slc1a7 (solute carrier family 1 member 7)

Identifier: GO:0005230
Parent terms: is a ligand-gated monoatomic ion channel activity
Child terms with annotated genes: excitatory extracellular ligand-gated monoatomic ion channel activity (36); inhibitory extracellular ligand-gated monoatomic ion channel activity (9); transmitter-gated monoatomic ion channel activity (60)
